GO term: cyclic nucleotide biosynthetic process
Species: Pseudomonas aeruginosa PAO1
Database: Gene Ontology annotations
Description: The chemical reactions and pathways resulting in the formation of a cyclic nucleotide, a nucleotide in which the phosphate group is in diester linkage to two positions on the sugar residue.
Identifier: GO:0009190
Synonyms: cyclic nucleotide anabolism; cyclic nucleotide biosynthesis; cyclic nucleotide formation; cyclic nucleotide synthesis
Parent terms: is a nucleotide biosynthetic process; is a cyclic nucleotide metabolic process
Child terms with annotated genes: cAMP biosynthetic process (3)
Aspect: biological process
Evidence codes: IEA electronic annotation

Genes annotated directly (1):
- cyaB (protein CyaB): involved in, IEA

Further genes annotated to more specific terms (2):
- cyaA (adenylate cyclase)
- PA1211 (hypothetical protein)
